Organism: Homo sapiens
Source: MSigDB 2026.2.Hs, Human Phenotype Ontology

Members (36):
- TOP2B (DNA topoisomerase II beta)
- UROS (uroporphyrinogen III synthase)
- IL17RA (interleukin 17 receptor A)
- CYBA (cytochrome b-245 alpha chain)
- TRAF3 (TNF receptor associated factor 3)
- FOXN1 (forkhead box N1)
- UROD (uroporphyrinogen decarboxylase)
- LCP2 (lymphocyte cytosolic protein 2)
- IL2RG (interleukin 2 receptor subunit gamma)
- LAMC2 (laminin subunit gamma 2)
- OTULIN (OTU deubiquitinase with linear linkage specificity)
- LYST (lysosomal trafficking regulator)
- PSEN1 (presenilin 1)
- GJB6 (gap junction protein beta 6)
- MYD88 (MYD88 innate immune signal transduction adaptor)
- ADAM17 (ADAM metallopeptidase domain 17)
- GATA1 (GATA binding protein 1)
- GJB2 (gap junction protein beta 2)
- CYBB (cytochrome b-245 beta chain)
- IKBKG (inhibitor of nuclear factor kappa B kinase regulatory subunit gamma)
- NCF2 (neutrophil cytosolic factor 2)
- CTSC (cathepsin C)
- DOCK8 (dedicator of cytokinesis 8)
- STAT3 (signal transducer and activator of transcription 3)
- EPHB4 (EPH receptor B4)
- NCF1 (neutrophil cytosolic factor 1)
- LAMA3 (laminin subunit alpha 3)
- IL10RA (interleukin 10 receptor subunit alpha)
- ZAP70 (zeta chain of T cell receptor associated protein kinase 70)
- SEC61A1 (SEC61 translocon subunit alpha 1)
- BTK (Bruton tyrosine kinase)
- CARMIL2 (capping protein regulator and myosin 1 linker 2)
- IRAK4 (interleukin 1 receptor associated kinase 4)
- LAMB3 (laminin subunit beta 3)
- PSENEN (presenilin enhancer, gamma-secretase subunit)
- UBE2A (ubiquitin conjugating enzyme E2 A)

Set: HP_RECURRENT_BACTERIAL_SKIN_INFECTIONS
Recurrent bacterial skin infections. Increased susceptibility to bacterial infections of the skin, as manifested by recurrent episodes of infectious dermatitis. [https://orcid.org/0000-0002-0736-9199]
Exact source: HP:0005406
